glycogen storage disease due to phosphoglycerate kinase 1 deficiency
Homo sapiens, GenCC gene-disease validity submissions

Identifier: MONDO:0010392

Genes (1):
- PGK1 (phosphoglycerate kinase 1): strong (x-linked, Genomics England PanelApp); strong (x-linked, Labcorp Genetics (formerly Invitae)) PMID:7577653 PMID:8043870; supportive (x-linked, Orphanet) PMID:1547346; definitive (x-linked, G2P) PMID:1547346 PMID:1586722; 2 more
